MEIS2 (Meis homeobox 2)
Homo sapiens, ChEA3 tissue library, innate immunity

Content: genes co-expressed with the factor in samples of this tissue

Co-expressed genes (300):
PKNOX2, OR4A43P, RP11-353J17.3, AF254982.2, NF1P2, RP11-593F5.1, IGSF5, USP17L11, OR51C1, OR4M1, OR4A6P, OR6Q1, USP17L17, OR4A19P, NAV3, RP11-226F19.1, NRN1, RP11-161P17.2, RP11-548K12.13, RP11-107E21.1, CYP2C58P, TCF21, CTD-2302A16.2, IRAK1BP1, FGF13,
AC027124.2, SRRM4, OR4A50P, RP11-294C11.1, KSR2, CDC27P1, DNAI4, NPM1P40, PTPN14, MECOM, REXO1L1P, TTC19, FAM231A, IGSF9, TTLL5, BPY2, BPY2B, BPY2C, PDE10A, RP11-323C15.1, MC2R, AC156455.2, OR4D11, ANXA8L1, ZNF471,
NOPCHAP1, HOXB13, RP11-1195F20.7, OR6U2P, RP11-814E24.1, ZSCAN30, MBD5, PPP1R26P3, KRTAP19-4, AC018892.8, KPNA5, NHERF2, SCN2B, SLC4A5, MCF2L2, MIPOL1, OR52R1, VWDE, FAM120C, OR10Q1, RP11-548K12.4, OR2AD1P, ABCC9, GRM2, PRKAR2A,
ADAM32, FRK, RPAP2, LCLAT1, RPL26P20, MTND2P7, GALNT9, AC073551.1, HAS2, OR7G2, CTC-431G16.3, BMPR1B, OR12D2, CYP2G2P, RIMS2, AGXT2, RP13-34L8.8, TMEM45A, ASTN2, HLA-V, INTU, FAM228B, RP11-492I2.1, SULT1B1, MGAT4C,
OR52S1P, TBC1D8B, RP11-707M1.1, EFHC1, OR4M2, PLEKHA6, KCNJ6, CNNM2, AGO2, ASB3, KDELR1, CDY1B, NEDD4, FBXL2, RILPL1, OSBPL6, ACVR2B, RNF152, FAM197Y8, MRPS16P3, PNPT1P2, TNR, CFAP54, TRMT9B, PROX1,
CFAP69, THAP12P4, MYLK3, GAGE13, OR6C3, CDIN1, DNMT3A, CFAP74, ATP10B, KRTAP4-7, VN1R79P, FLRT2, RP11-1109M24.12, CEACAMP4, OR51T1, MTCO1P1, TNRC6B, KRT18P13, LL22NC03-23C6.12, OLA1P2, ADAMTSL3, KRTAP3-4P, MROH7, ODF2L, EYA1,
GJD2, XXBAC-BPG13B8.11, CCDC30, RP11-597M17.3, AP000457.2, BSNDP2, RP11-501H19.2, PGM5P2, CYP3A5, FBXL21P, ORC4, GABBR2, OR4G1P, PIPSL, CR392000.1, COL8A1, FSIP2, RASEF, GSTO2, CHST6, KIAA1328, CACNA1A, PRRT2, LHX9, FAM241A,
KRT24, RP11-746P2.5, OR10S1, KRTAP21-4P, POTEC, CDH19, H4C15, MMS22L, SRGAP1, DLGAP2, GOLGA6L22, ZC3H8, PPIAL4G, UNC93A, AC006509.7, OR9Q1, GPALPP1, EFCAB12, CCDC169, HINT3, AC073065.3, RP11-164A6.1, OR4C11, ZNF462, TFAP4,
GEMIN6, LIX1, CCDC122, OR2J3, ANKS1B, CDC27P3, CCBE1, ZNF527, INPP5F, CDKL5, RP11-24B13.2, ZNF397, C10orf53, CSMD3, WDR31, NEUROD1, FBXO15, SMAD2, USP17L24, USP17L25, USP17L26, TRIM42, DNAL1, KIF18BP1, CLDN11,
DIP2C-AS1, ZBTB8B, IGHVIV-44-1, TMEM212, EXPH5, EFNA5, MAB21L3, RP11-229P13.2, CLDN4, RUFY2, GUSBP3, FRG2JP, KCNE4, RAPGEF4, KLRD1, DRC11, FAM181B, HTN1, LETM1, SNAI2, GYG2P1, ZNF891, NCAM1, SLC35A3, SYT14,
USP49, OR5D2P, OR13C7, HNRNPA1P54, MARVELD3, TMEM182, NFYAP1, PCDHA5, WDPCP, RIC8B, CRIPTOP1, RP11-313I2.5, KLHL30, KRT18P47, GLIPR1L2, AC103563.7, PRPF38B, RBMS3, TMPRSS4, RPGRIP1L, CH507-154B10.3, ABCA4, TACC2, ZNF280B, RP11-66N5.2,
RP11-56P9.5, FLVCR1, ZNF37BP, KRTAP2-3, SAG, TOGARAM2, PCDHA4, NMD3, RP11-473E1.1, RP11-324H7.1, COL28A1, OPHN1, ARHGEF12, SPRR2E, CYP2C59P, MLLT3, FAM227A, RP11-111M22.2, RPL23AP86, OR4A15, TCP11X3P, UGGT2, KRT15, SLC9A4, AC079355.1
